Disease: Disseminated superficial actinic porokeratosis
Species: Homo sapiens
Database: Orphanet rare diseases and associated genes
Description: A rare skin disease that is the most common form of porokeratosis characterized by the presence of several small annular plaques with a distinctive keratotic rim found most commonly on sun-exposed areas of the skin, particularly the extremities.
Identifier: ORPHA:79152
Parent terms: is a Genetic porokeratosis; is a Porokeratosis

Associated genes (4):
- FDPS (farnesyl diphosphate synthase): disease-causing germline mutation(s), PMID:26202976
- MVD (mevalonate diphosphate decarboxylase): disease-causing germline mutation(s), PMID:26202976
- MVK (mevalonate kinase): disease-causing germline mutation(s), PMID:22983302 PMID:26202976
- SLC17A9 (solute carrier family 17 member 9): disease-causing germline mutation(s), PMID:25180256
